# DETROIT562

Organism: Homo sapiens
Source: Harmonizome dataset CCLE Cell Line Gene Expression Profiles
Set type: cell line
Association: gene-cell line associations by differential expression of gene across cell lines
Measurement: gene expression by microarray

High expression (225):
MRM3, HIPK3, ZNRD2, CRK, GEMIN4, SLC1A3, GLOD4, TMEM212, MRPL49, EHF, NAT10, SKIL, DGKH, QSER1, CHORDC1, FJX1, YAP1, TMOD3, BANF1, BIRC2, MAP3K2, FBXO3, SART1, SMYD4, CAPRIN1,
IL7R, AP4E1, BRMS1, CAPN1, TMEM123, MITD1, ANKUB1, EHD4, FAM199X, SRBD1, SPAG1, ZNHIT2, SCYL1, PALS1, PDHX, OLFM4, SCGB3A1, FAM181B, BID, VPS53, ZFPL1, G3BP1, CD44, PEX13, LMBRD2,
SULT1E1, PNPT1, PTPN11, GNB1L, PSME4, TRAV39, PRPF8, KAT5, TSN, EIF5B, AQP4-AS1, COMMD9, CRIPT, TXNDC9, CST6, PPP4R3B, IWS1, TGFB2, SKP2, TLCD3A, PRRG4, SPMAP1, FGFBP1, MRPL30, POLR2D,
MTMR2, FOXN2, RANBP1, PPP1R12B, MET, CSTF3, CASP4, PAWR, REV1, MYO1B, CYP24A1, PPP6R3, RBMS2, MRPL11, TRAV13-2, PIGR, GPD2, SENP5, UGGT1, IMP4, RPE, FEZ2, RASGRF1, MMP10, TCP11L1,
FCF1, FAU, DPF2, YWHAE, TJP1, AQR, ATP6V1A, SLC46A2, TMX1, CDCA5, CLDN11, ATL2, IGHV3-72, TES, ITGB6, GALNT7, MMP13, FEZF2, NDUFV1, FAM227B, NCBP3, DLG1, OLR1, THUMPD2, CPSF2,
CLPB, MRPS10, TMEM126B, PIP, STATH, BRIX1, AMOTL1, CEBPZ, CFL1, AGBL3, ABCB11, EIF1AD, RPS6KA4, LNPEP, TIMM9, LOC100130264, STK3, RCE1, TRMT2A, RRP7A, GABPB1, ELOA2, CYTH3, DGCR11, FUCA2,
PTK2, MFAP3, PCDH7, NXN, DCUN1D5, CRACR2A, KNSTRN, TK1, PGCKA1, FST, LOC643733, CSTL1, ITCH, PRR32, NUP155, PTPRB, IL5, PTGS2, TMEM185B, UBA6, MRPL40, PAPOLA, NTMT1, JDP2, TSR1,
LOC648987, PRKAA1, COL4A5, PLEKHG4B, CYP7A1, ADRB2, EFEMP1, CROT, LRRC58, GUF1, RPS6KB2, LINC00102, CNTN5, CASP1, DCUN1D4, BCL2L13, TXNRD2, DCUN1D1, P3H2, EGFLAM, VTA1, RHOD, SF3B2, ZNF286A, EIF2AK2,
UMPS, RASAL2, DDIAS, THADA, AJUBA, LYLDT1, SLC8A1, CTDSPL2, RTN4IP1, CCDC85B, MYBBP1A, CCT4, NPHS1, MMGT1, NIPBL, POU5F1P4, NHLRC2, WDR70, CNOT11, GTF2F2, GABRP, TMEM45A, PTBP3, TTBK2, CFAP126

Low expression (284):
ZNF776, ZSWIM8, TENM1, PRR12, LOC100506469, RABGEF1, CELA3B, SLC25A20, EZH1, SHE, CECR3, ANO7, GHDC, BSDC1, CCL25, TAF1L, ZAN, PDPR, CTAGE11P, LOC283038, PON1, LOC100128374, CDK19, CRIPAK, SIGLECL1,
ADAMTS12, TAFA4, CCDC66, TMX3, FAM218A, TRIM40, COMMD6, C19orf12, TBC1D17, LMBRD1, AKAP17A, ZNF446, TNN, NEUROD1, UBXN6, FAM9B, METTL21EP, FLRT1, IGHV3-9, ZNF585A, SLC6A16, EIF1AX, MTF1, THAP8, OR14J1,
SELP, SPINK13, BBS2, OR51B6, SCNN1D, GGA1, LOC440704, PBX3, LINC00528, NXPH1, ZNF573, TFCP2, TMEM53, AKT2, ATAT1, DNAJB6, SOCS7, ZBED1, MED25, EPCIP-AS1, GABRB2, TLN1, ASCL3, ZNF784, ADCYAP1R1,
MNT, ARL3, FRS3, CXXC1P1, C12orf57, PNPLA6, UBQLN3, MAST3, GARRE1, INPP5E, ZNF615, MEGF8, LOC100507520, KDM5C, VRK3, PABPC1L2B, ANKRD53, ZNF500, LINC00852, SVOPL, TRIM46, LDHD, AGBL5, BORCS7, SIRT6,
BPTF, IKZF4, PITPNM2, TYMSOS, INAFM1, ADAM21, TMEM50B, CSMD3, NPTX2, KRTAP13-1, CPXM2, PPEF1, DCP1B, FREM3, MYPOP, ZNF324, SMIM24, POLM, WIPF2, DSCR8, CDC42EP4, ZNF599, EIF1, GUCY1A2, RAB5B,
TMCO2, PENK, MYF6, VPS16, TTC3, ZNF565, LONRF1, SLC14A2, PABPC4L, SDHAF1, ASTN2, TADA3, MYOM1, LOC100379224, GTF2H5, KIR2DS4, CEP164, CNTN4, DRAM2, H2AZ2, MGC15885, HECTD4, TCEAL7, AKR1A1, ZBTB21,
CROCCP2, PPOX, ADCY4, RNASEH1, RPS19, GBA2, CZIB, SUPT7L, GPX4, CASP9, DCAF10, ASIC1, AKR7A3, APOOL, SYNRG, CYTH2, MAVS, CHRDL2, GTSF1, SSTR1, RBM8A, PHACTR4, KIAA0319L, SLN, GARIN6,
KIZ, SLC23A3, PTH, ZNF627, RABAC1, ZNF529, ABHD1, SPPL2B, MED8, LINC00477, TEX26-AS1, TPRN, LGSN, SUPT5H, ERCC1, PLAC8L1, ZNF71, DSCR4, LOC100505711, TIMD4, CDHR3, SEC14L5, RPS27L, LOC100130950, LOC100507600,
FBXL15, CFAP70, ZNF862, CD247, PRSS1, BBS9, PKHD1L1, DMPK, MAML3, CDH7, BET1L, CLDN2, MAGED2, MTFR1L, SEC24C, C2orf42, ZNF383, HTN1, NLRP8, LOC642852, ZNF212, DORIP1, ZNF37BP, ADA2, ULK4,
WDR45, RNF220, LINC00494, ZNF260, MICU1, TMEM198, NDUFB11, HEXD, POLR2I, CAPZA3, RGS4, SCN3B, CHRNB3, DISP1, SYF2, LDHAL6A, NMNAT2, ZNF584, NUB1, WDR86, LOC100507634, DYRK3, MZF1, ZNF83, MVB12B,
HPD, MAN2A2, METTL9, ATXN7L2, GEMIN8, OCEL1, WDR13, IRF2BP1, EMCN, LINC00523, UBN2, RPL3L, COX7A2, NAGK, MED12, TBCB, ZNF571, ZNF680, GP6, FN3K, CCNI, LINC00526, KCNK4, APOBEC4, GGNBP2,
UBQLN2, PNMA2, NCOA1, USP49, VSIG10L, CBX7, NAV2-AS4, ZNF345, TMEM147
